Organism: Homo sapiens
Source: Harmonizome dataset CCLE Cell Line Gene Mutation Profiles
Set type: cell line
Association: gene-cell line associations by mutation of gene in cell line
Measurement: gene mutation by hybrid capture sequencing

Genes (97):
- AAK1 (AP2 associated kinase 1)
- ADAM28 (ADAM metallopeptidase domain 28)
- ADGRG4 (adhesion G protein-coupled receptor G4)
- AKAP12 (A-kinase anchoring protein 12)
- AKAP9 (A-kinase anchoring protein 9)
- ALPK1 (alpha kinase 1)
- ALPK2 (alpha kinase 2)
- AURKC (aurora kinase C)
- CAMK2A (calcium/calmodulin dependent protein kinase II alpha)
- CASP6 (caspase 6)
- CCR5 (C-C motif chemokine receptor 5)
- CDK19 (cyclin dependent kinase 19)
- CEP43 (centrosomal protein 43)
- CLTC (clathrin heavy chain)
- CLTCL1 (clathrin heavy chain like 1)
- COQ8A (coenzyme Q8A)
- CSNK1A1L (casein kinase 1 alpha 1 like)
- CTBP2 (C-terminal binding protein 2)
- DAPK1 (death associated protein kinase 1)
- DDR2 (discoidin domain receptor tyrosine kinase 2)
- DNAH8 (dynein axonemal heavy chain 8)
- EDN1 (endothelin 1)
- EGF (epidermal growth factor)
- EP300 (EP300 lysine acetyltransferase)
- EPHA6 (EPH receptor A6)
- ERCC4 (ERCC excision repair 4, endonuclease catalytic subunit)
- ESS2 (ess-2 spliceosome associated protein)
- ETV1 (ETS variant transcription factor 1)
- FLI1 (Fli-1 proto-oncogene, ETS transcription factor)
- FN1 (fibronectin 1)
- GPC3 (glypican 3)
- GUCY2C (guanylate cyclase 2C)
- HIF1A (hypoxia inducible factor 1 subunit alpha)
- HIP1 (huntingtin interacting protein 1)
- HNF1A (HNF1 homeobox A)
- HSP90B1 (heat shock protein 90 beta family member 1)
- ILK (integrin linked kinase)
- ITPR2 (inositol 1,4,5-trisphosphate receptor type 2)
- KAT6B (lysine acetyltransferase 6B)
- KLK7 (kallikrein related peptidase 7)
- LATS2 (large tumor suppressor kinase 2)
- MAML3 (mastermind like transcriptional coactivator 3)
- MAP2K1 (mitogen-activated protein kinase kinase 1)
- MAP3K1 (mitogen-activated protein kinase kinase kinase 1)
- MAPK4 (mitogen-activated protein kinase 4)
- MET (MET proto-oncogene, receptor tyrosine kinase)
- MLLT10 (MLLT10 histone lysine methyltransferase DOT1L cofactor)
- MRE11 (MRE11 double strand break repair nuclease)
- MTUS2 (microtubule associated scaffold protein 2)
- MYBL2 (MYB proto-oncogene like 2)
- MYLK (myosin light chain kinase)
- NCAM1 (neural cell adhesion molecule 1)
- NEK10 (NIMA related kinase 10)
- NEK3 (NIMA related kinase 3)
- NFIA (nuclear factor I A)
- NGF (nerve growth factor)
- NLRP3 (NLR family pyrin domain containing 3)
- NPAT (nuclear protein, coactivator of histone transcription)
- NPR1 (natriuretic peptide receptor 1)
- NPRL2 (NPR2 like, GATOR1 complex subunit)
- NR1H2 (nuclear receptor subfamily 1 group H member 2)
- OBSCN (obscurin, cytoskeletal calmodulin and titin-interacting RhoGEF)
- PAK6 (p21 (RAC1) activated kinase 6)
- PAX3 (paired box 3)
- PDE4DIP (phosphodiesterase 4D interacting protein)
- PDGFRA (platelet derived growth factor receptor alpha)
- PEAK1 (pseudopodium enriched atypical kinase 1)
- PIK3C2B (phosphatidylinositol-4-phosphate 3-kinase catalytic subunit type 2 beta)
- PIK3C2G (phosphatidylinositol-4-phosphate 3-kinase catalytic subunit type 2 gamma)
- PRKDC (protein kinase, DNA-activated, catalytic subunit)
- PXDN (peroxidasin)
- RALB (RAS like proto-oncogene B)
- RASGRF1 (Ras protein specific guanine nucleotide releasing factor 1)
- RBPJ (recombination signal binding protein for immunoglobulin kappa J region)
- RECQL4 (RecQ like helicase 4)
- ROBO2 (roundabout guidance receptor 2)
- RPS6KA5 (ribosomal protein S6 kinase A5)
- SMAD2 (SMAD family member 2)
- SORL1 (sortilin related receptor 1)
- STAT5A (signal transducer and activator of transcription 5A)
- STK31 (serine/threonine kinase 31)
- STK4 (serine/threonine kinase 4)
- STRADA (STE20 related adaptor alpha)
- TAOK3 (TAO kinase 3)
- TEC (tec protein tyrosine kinase)
- TEX14 (testis expressed 14, intercellular bridge forming factor)
- TLR3 (toll like receptor 3)
- TMEM123 (transmembrane protein 123)
- TNK2 (tyrosine kinase non receptor 2)
- TNRC6B (trinucleotide repeat containing adaptor 6B)
- TRPM7 (transient receptor potential cation channel subfamily M member 7)
- TRPS1 (transcriptional repressor GATA binding 1)
- TTN (titin)
- TYRO3 (TYRO3 protein tyrosine kinase)
- UNC79 (unc-79 subunit of NALCN channel complex)
- VEGFC (vascular endothelial growth factor C)
- WRN (WRN RecQ like helicase)

Set: JHOC5
A immortal human ovary-derived fibroblast cell line cell that has the characteristics: Clear cell adenocarcinoma. Said CA125, CA72-4 producing. (Cell Line Ontology, CLO_0051439)
